Organism: Drosophila melanogaster
Source: Gene Ontology annotations
Aspect: biological process
Evidence codes: IMP mutant phenotype

Genes annotated directly (2):
- aurA (aurora A): involved in, IMP PMID:25484294
- l(2)gl (lethal (2) giant larvae): involved in, IMP PMID:25484294

Further genes annotated to more specific terms (5):
- bam (bag of marbles)
- bgcn (benign gonial cell neoplasm)
- lin-28 (lin-28)
- shg (shotgun)
- tut (tumorous testis)

GO term: symmetric cell division
Cell division in which both daughter cells are of the same type.
Identifier: GO:0098725
Parent terms: is a cell division
Child terms with annotated genes: symmetric stem cell division (5)
